Organism: Homo sapiens
Source: Enrichr library GO Biological Process 2026
Set type: genes annotated to a Gene Ontology biological process
Resource: http://www.geneontology.org/

Genes (206):
ABI1, ABI2, ABI3, ACAP3, ACSL3, ACSL4, ADGRL3, AIFM1, ANOS1, ARTN, ASCL1, ASCL2, ASTN1, ASTN2, ATP2B2, AUTS2, BAIAP2, BRSK1, BRSK2, BTG4, CASP3, CCK, CDK5, CDK5R1, CDK6,
CDKL5, CELSR1, CEP85L, CIT, CTF1, DAB1, DCC, DCDC2, DCX, DDIT4, DISC1, DNAAF4, DNER, DTNB, EGFR, ELP3, EML1, EMX1, EMX2, EN1, EN2, ERBB2, ERBB3, ERBB4, ERCC6,
FBLL1, FGF13, FGFR1, FUT9, FZD1, FZD10, FZD2, FZD3, FZD4, FZD5, FZD7, FZD8, GPM6A, GSX1, HES5, ID1, ID2, ID3, ID4, IER2, IL1RAPL1, INSM1, INSM2, IRX1, IRX2,
IRX3, IRX4, IRX5, IRX6, ITM2C, KIAA0319, KIAA0319L, LDB1, LHX1, LHX2, LHX3, LHX4, LHX5, LHX6, LHX8, LHX9, LMX1A, LMX1B, LRP12, LRP4, MAP1B, MAP2K1, MAPT, MARK1, MARK2,
MDGA1, MEF2C, MET, MTPN, MYEF2, MYT1L, NAP1L2, NAV1, NDNF, NEO1, NGRN, NIF3L1, NLGN4X, NOP56, NOP58, NOTO, NOVA2, NR2E3, NR4A2, NRBP2, NRCAM, NRP1, NTRK2, OPHN1, OTP,
PAFAH1B1, PALS1, PCSK9, PEX13, PHOX2B, PIN1, PLXNB2, POMGNT2, POU3F2, POU4F2, PPP1CC, PTPRD, RAC1, RACGAP1, RAPGEF2, RELN, RNF112, RTN1, RTN2, RTN3, RTN4, RUNX1, RUNX2, RUNX3, RYK,
SDCCAG8, SEMA3A, SEPTIN14, SEPTIN4, SH3RF1, SHH, SIX1, SIX3, SIX4, SMARCA1, SNPH, SNU13, SOX1, SOX11, SOX12, SOX14, SOX15, SOX2, SOX21, SOX3, SOX4, SPOCK1, TAFA1, TGFB2, THOC2,
TRIM46, TUBA1A, TUBA1B, TUBA1C, TUBA4A, TUBB2A, TUBB2B, TUBGCP2, USP9X, VAX1, VAX2, VXN, WNT1, WNT10A, WNT10B, WNT11, WNT16, WNT2, WNT2B, WNT3, WNT3A, WNT4, WNT5A, WNT5B, WNT6,
WNT7A, WNT7B, WNT8A, WNT8B, WNT9A, WNT9B

Gene set: Generation of Neurons (GO:0048699)
